PLA2R1 (Homo sapiens): relations recorded in curated interaction databases

PLA2R1 interacts with ACTC1 (IntAct/BioGRID) [PMID 30021884]; HSCB (IntAct/BioGRID) [PMID 28380382]; PLA2G10 (HPRD) [PMID 11019817]; PLA2G2A (HPRD) [PMID 7721806]; TGOLN2 (BioGRID) [PMID 35696571].